Disease: ankylosing spondylitis
Species: Mus musculus
Database: Alliance of Genome Resources disease annotations
Description: An arthritis that results in inflammation in the joints of the spine and pelvis. The disease has symptom pain, has symptom stiffness in the spine, has symptom stiffness in the neck, has symptom stiffness in the hips, has symptom stiffness in the jaw and has symptom stiffness in the rib cage.
Identifier: DOID:7147
Synonyms: ankylosing spondylarthritides; ankylosing spondylarthritis; ankylosing spondyloarthritides; ankylosing spondyloarthritis; Bechterew's disease; Bechterew Disease
Parent terms: is a autoimmune disease of musculoskeletal system; is a ankylosis; is a primary immunodeficiency disease; is a spondylitis; is a arthritis
Child terms with annotated genes: ankylosing spondylitis 1 (17)
Evidence codes: IEA electronic annotation

Associated genes (45):
- H2-Q2 (histocompatibility 2, Q region locus 2): implicated via orthology, IEA based on HLA-B (Hsa)
- Thbd (thrombomodulin): marker via orthology, IEA based on THBD (Hsa)
- Cyp1a1 (cytochrome P450, family 1, subfamily a, polypeptide 1): implicated via orthology, IEA based on CYP1A1 (Hsa)
- H2-M10.4 (histocompatibility 2, M region locus 10.4): implicated via orthology, IEA based on HLA-B (Hsa)
- Mthfr (methylenetetrahydrofolate reductase): implicated via orthology, IEA based on MTHFR (Hsa)
- Tlr4 (toll-like receptor 4): marker via orthology, IEA based on TLR4 (Hsa)
- H2-Eb2 (histocompatibility 2, class II antigen E beta2): implicated via orthology, IEA based on HLA-DRB1 (Hsa)
- Pgf (placental growth factor): marker via orthology, IEA based on PGF (Hsa)
- Tnfrsf1b (tumor necrosis factor receptor superfamily, member 1b): implicated via orthology, IEA based on TNFRSF1B (Hsa)
- H2-T23 (histocompatibility 2, T region locus 23): implicated via orthology, IEA based on HLA-B (Hsa)
- Ano6 (anoctamin 6): implicated via orthology, IEA based on ANO6 (Hsa)
- Fcgr4 (Fc receptor, IgG, low affinity IV): marker via orthology, IEA based on FCGR3A (Hsa)
- H2-Ab1 (histocompatibility 2, class II antigen A, beta 1): implicated via orthology, IEA based on HLA-DQB1 (Hsa)
- Irak1 (interleukin-1 receptor-associated kinase 1): implicated via orthology, IEA based on IRAK1 (Hsa)
- H2-Q7 (histocompatibility 2, Q region locus 7): implicated via orthology, IEA based on HLA-B (Hsa)
- Tap2 (transporter 2, ATP-binding cassette, sub-family B (MDR/TAP)): implicated via orthology, IEA based on TAP2 (Hsa)
- H2-L (histocompatibility 2, D region locus L): implicated via orthology, IEA based on HLA-B (Hsa)
- Crp (C-reactive protein, pentraxin-related): marker via orthology, IEA based on CRP (Hsa)
- Il6 (interleukin 6): marker via orthology, IEA based on IL6 (Hsa)
- H2-Eb1 (histocompatibility 2, class II antigen E beta): implicated via orthology, IEA based on HLA-DRB1 (Hsa)
- Adipoq (adiponectin, C1Q and collagen domain containing): marker via orthology, IEA based on ADIPOQ (Hsa)
- H2-K1 (histocompatibility 2, K1, K region): implicated via orthology, IEA based on HLA-B (Hsa)
- H2-Q10 (histocompatibility 2, Q region locus 10): implicated via orthology, IEA based on HLA-B (Hsa)
- H2-D1 (histocompatibility 2, D region locus 1): implicated via orthology, IEA based on HLA-B (Hsa)
- H2-M10.1 (histocompatibility 2, M region locus 10.1): implicated via orthology, IEA based on HLA-B (Hsa)
- Il17a (interleukin 17A): implicated via orthology, IEA based on IL17A (Hsa)
- H2-M10.2 (histocompatibility 2, M region locus 10.2): implicated via orthology, IEA based on HLA-B (Hsa)
- H2-Q8 (histocompatibility 2, Q region locus 8): implicated via orthology, IEA based on HLA-B (Hsa)
- Tlr5 (toll-like receptor 5): marker via orthology, IEA based on TLR5 (Hsa)
- H2-Aa (histocompatibility 2, class II antigen A, alpha): implicated via orthology, IEA based on HLA-DQA1 (Hsa)
- H2-Q1 (histocompatibility 2, Q region locus 1): implicated via orthology, IEA based on HLA-B (Hsa)
- H2-Q6 (histocompatibility 2, Q region locus 6): implicated via orthology, IEA based on HLA-B (Hsa)
- Kdm5a (lysine demethylase 5A): implicated via orthology, IEA based on KDM5A (Hsa)
- Ace (angiotensin I converting enzyme): implicated via orthology, IEA based on ACE (Hsa)
- Jak2 (Janus kinase 2): implicated via orthology, IEA based on JAK2 (Hsa)
- Tap1 (transporter 1, ATP-binding cassette, sub-family B (MDR/TAP)): implicated via orthology, IEA based on TAP1 (Hsa)
- H2-M2 (histocompatibility 2, M region locus 2): implicated via orthology, IEA based on HLA-B (Hsa)
- Il23r (interleukin 23 receptor): implicated via orthology, IEA based on IL23R (Hsa)
- H2-Q4 (histocompatibility 2, Q region locus 4): implicated via orthology, IEA based on HLA-B (Hsa)
- Psmb9 (proteasome (prosome, macropain) subunit, beta type 9 (large multifunctional peptidase 2)): implicated via orthology, IEA based on PSMB9 (Hsa)
- Ptger4 (prostaglandin E receptor 4 (subtype EP4)): implicated via orthology, IEA based on PTGER4 (Hsa)
- Aspn (asporin): implicated via orthology, IEA based on ASPN (Hsa)
- Vip (vasoactive intestinal polypeptide): marker via orthology, IEA based on VIP (Hsa)
- Igfbp3 (insulin-like growth factor binding protein 3): marker via orthology, IEA based on IGFBP3 (Hsa)
- H2-M3 (histocompatibility 2, M region locus 3): implicated via orthology, IEA based on HLA-B (Hsa)

Further genes annotated to more specific terms (1):
- B2m (beta-2 microglobulin)
